STAT3 (signal transducer and activator of transcription 3)
Homo sapiens, ChEA3 tissue library, adipose

Content: genes co-expressed with the factor in samples of this tissue

Co-expressed genes (300):
PTPN1, ITPKC, GGCX, PPP1R15B, LDLR, FOSL2, LONRF3, URB2, NRSN1, ST3GAL1, KLHL18, MTOR, TRAPPC10, AREL1, ZNFX1, TBC1D16, LIMK2, FRMD8, RNF216, SMG5, SBNO2, PLCG2, DNAJC5, SLC25A44, URB1,
SCAP, RNF40, FBXO42, CDKN1A, AP5B1, SLC19A2, DHX8, SBF1, MIEF1, FASTKD5, CLEC16A, TMEM164, KLHL25, ZBTB5, BEST1, PIM1, FAM53B, UNC13B, USP22, SNX19, SLC25A25, TXLNA, COL4A1, TATDN2P2, ADAMTS4,
CBX6, PI4KB, AMOTL1, LETM1, TSPYL1, CDC42EP4, URGCP, GXYLT2, GBF1, PLEKHO2, AQP3, AARS2, POLR1A, CAMSAP1, GTF3C1, ADAM17, SOCS3, PRKAR2A, ALG12, SLC39A9, ICAM4, DHCR24, PRKCE, TMX2P1, MKNK2,
POLR3E, PDE12, TTI1, DHX30, ZBED4, LPIN1, AFG3L2, AMBRA1, ZNF354B, AL109923.1, PLLP, COL4A2, PI4KA, ACSF2, ZNF460, AP1G1, AP3B2, PFKFB2, ATRN, ZNF672, PANK3, NUP188, KIAA0513, TASOR2, TRIB1,
USP32, MTHFR, CSRNP1, HSD17B7, GNE, XPNPEP1, LARS2, CLTCL1, MARS2, RAF1, ZNF436, MCL1, SCAMP5, ARFGEF2, RTL6, PRORP, DHTKD1, ZBTB42, SLC9A6, TRIM35, ANKRD13B, LPCAT3, OGFR, SHC1, FAR2,
JARID2, MSMO1, SOCS7, LRRC41, EBP, RP11-378G13.2, SLC38A9, WDR55, ADNP2, GATC, RPL7L1P3, RPS16P5, SLC2A6, CYP51A1, ARMC8, PLCXD1, DNAH10OS, CHAD, SPHK2, POR, INSIG1, SEMA4A, BLTP2, DNAJC11, CC2D1B,
RLIM, SLC7A6, PANK1, LSS, USP38, ZNF35, PLEKHM1, DDB1, FBXO46, PGAP1, ZC3H7B, SLC25A13, NSDHL, ACAT2, AMER1, PCYT2, MYC, UQCRFS1P1, CLMN, DENND5A, FADS2, LRBA, ACSS2, TCF20, TRAF3,
JUNB, SDE2, MTMR4, SLED1, FARP2, G3BP1, RETREG2, GNL3L, GAPVD1, AOC2, AP5S1, PNPLA3, ABCA1, SELENOI, PITPNM1, SPTAN1, SFXN5, DIP2B, TRIM5, ALAS1, APOC1P1, DDX31, SNTB1, DNM1P47, PIGO,
USP35, CLPB, APMAP, RANBP17, TBC1D10A, DLAT, FNDC4, RARA, UBE3C, NRCAM, BZW1P2, TBCCD1, DHCR7, TP53RK, KCNK3, NCR3LG1, VANGL1, GCH1, ABHD2, ATG16L1, FOCAD, ATG13, PNPO, PPRC1, PDCD1,
BORCS5, CACUL1, EXTL3, TMTC2, HECTD1, TNFRSF10B, ZNF124, LRRC8B, KDM6B, RRP8, TOM1L2, HPS5, POLG, ANKRD9, B4GALT5, PHTF1, GCN1, SCO1, IPPK, SERTAD1, GBE1, PPM1D, VPS18, NAA25, EXOC7,
LIG3, CDAN1, ARHGEF18, NUDT4B, NUDT4P2, STARD4, ACOX1, SLC38A12, AP1B1, TMEM97, TAF4B, BLZF2P, AEN, FAM151A, CEP170B, TNFRSF1A, AMMECR1L, FBXO10, PTCD1, BACH1, ELL, PPIHP1, MVK, PTK2B, VCP,
MAPK12, YARS2, FCRLA, NF2, DENND4A, RP11-438J1.1, SYDE2, FADS1, TMT1A, NECAP1, CLUH, ADAMTS9, PPEF2, NAMPT, PKD2L1, GCC1, PTCHD4, ZYG11B, ZNF106, CHD1, PRUNE2, TCAF1P1, ACAD10, HIC2, NUP98
